Set: PMC4580625-pone.0138726.s006.xlsx-Immune Molecular modules-TEK Mod TEK
Species: Homo sapiens
Database: Enrichr library Rummagene kinases
Study: PMC4580625
Set type: gene sets mined from supplementary tables of open-access papers
Resource: https://rummagene.com/

Genes (114):
- AHCTF1 (AT-hook containing transcription factor 1)
- ANGPT1 (angiopoietin 1)
- APC (APC regulator of Wnt signaling pathway)
- ARAP3 (ArfGAP with RhoGAP domain, ankyrin repeat and PH domain 3)
- ARHGAP25 (Rho GTPase activating protein 25)
- BAZ2B (bromodomain adjacent to zinc finger domain 2B)
- BOD1L1 (biorientation of chromosomes in cell division 1 like 1)
- BRCA1 (BRCA1 DNA repair associated)
- BRWD3 (bromodomain and WD repeat domain containing 3)
- BTN2A1 (butyrophilin subfamily 2 member A1)
- BTN2A2 (butyrophilin subfamily 2 member A2)
- BTN2A3P (butyrophilin subfamily 2 member A3, pseudogene)
- C5AR2 (complement C5a receptor 2)
- CACNB4 (calcium voltage-gated channel auxiliary subunit beta 4)
- CAMK2G (calcium/calmodulin dependent protein kinase II gamma)
- CASC3 (CASC3 exon junction complex subunit)
- CASS4 (Cas scaffold protein family member 4)
- CCDC125 (coiled-coil domain containing 125)
- CDK19 (cyclin dependent kinase 19)
- CELF2 (CUGBP Elav-like family member 2)
- CEP19 (centrosomal protein 19)
- CEP63 (centrosomal protein 63)
- DENND3 (DENN domain containing 3)
- DOCK5 (dedicator of cytokinesis 5)
- EPHB1 (EPH receptor B1)
- EPS15L1 (epidermal growth factor receptor pathway substrate 15 like 1)
- F2RL1 (F2R like trypsin receptor 1)
- FBXL13 (F-box and leucine rich repeat protein 13)
- FCHO2 (FCH and mu domain containing endocytic adaptor 2)
- FHDC1 (FH2 domain containing 1)
- FOXO4 (forkhead box O4)
- FRY (FRY microtubule binding protein)
- HAL (histidine ammonia-lyase)
- HECW2 (HECT, C2 and WW domain containing E3 ubiquitin protein ligase 2)
- HERC3 (HECT and RLD domain containing E3 ubiquitin protein ligase 3)
- IGF2R (insulin like growth factor 2 receptor)
- INKA2 (inka box actin regulator 2)
- KATNIP (katanin interacting protein)
- KIAA0232 (KIAA0232)
- KIF27 (kinesin family member 27)
- KY (kyphoscoliosis peptidase)
- MAP2K4 (mitogen-activated protein kinase kinase 4)
- MAPK13 (mitogen-activated protein kinase 13)
- MOSPD2 (motile sperm domain containing 2)
- MPPE1 (metallophosphoesterase 1)
- NCOA1 (nuclear receptor coactivator 1)
- NDE1 (nudE neurodevelopment protein 1)
- NEDD9 (neural precursor cell expressed, developmentally down-regulated 9)
- NHS (NHS actin remodeling regulator)
- NHSL2 (NHS like 2)
- NOTCH1 (notch receptor 1)
- NPEPPS (aminopeptidase puromycin sensitive)
- OGFRL1 (opioid growth factor receptor like 1)
- PBX2 (PBX homeobox 2)
- PHF20 (PHD finger protein 20)
- PIAS1 (protein inhibitor of activated STAT 1)
- PIGX (phosphatidylinositol glycan anchor biosynthesis class X)
- PLEKHG3 (pleckstrin homology and RhoGEF domain containing G3)
- PPP1R12B (protein phosphatase 1 regulatory subunit 12B)
- PPP4R1 (protein phosphatase 4 regulatory subunit 1)
- PREX1 (phosphatidylinositol-3,4,5-trisphosphate dependent Rac exchange factor 1)
- PRRG4 (proline rich and Gla domain 4)
- RAF1 (Raf-1 proto-oncogene, serine/threonine kinase)
- REPS2 (RALBP1 associated Eps domain containing 2)
- RESF1 (retroelement silencing factor 1)
- RFFL (ring finger and FYVE like domain containing E3 ubiquitin protein ligase)
- RIPOR2 (RHO family interacting cell polarization regulator 2)
- RNF24 (ring finger protein 24)
- RPGR (retinitis pigmentosa GTPase regulator)
- RPGRIP1 (RPGR interacting protein 1)
- RSBN1L (round spermatid basic protein 1 like)
- SEC14L1 (SEC14 like lipid binding 1)
- SLC22A1 (solute carrier family 22 member 1)
- SLC45A4 (solute carrier family 45 member 4)
- SLC6A6 (solute carrier family 6 member 6)
- SPAG9 (sperm associated antigen 9)
- SRPK2 (SRSF protein kinase 2)
- SSH2 (slingshot protein phosphatase 2)
- STAG2 (STAG2 cohesin complex component)
- TEK (TEK receptor tyrosine kinase)
- TLR6 (toll like receptor 6)
- TMCC1 (transmembrane and coiled-coil domain family 1)
- TNFRSF10A (TNF receptor superfamily member 10a)
- TNFRSF10B (TNF receptor superfamily member 10b)
- TNFRSF10C (TNF receptor superfamily member 10c)
- TNFRSF10D (TNF receptor superfamily member 10d)
- TNFRSF9 (TNF receptor superfamily member 9)
- TOPORS (TOP1 binding arginine/serine rich protein, E3 ubiquitin ligase)
- TRPM6 (transient receptor potential cation channel subfamily M member 6)
- TTF1 (transcription termination factor 1)
- TUT7 (terminal uridylyl transferase 7)
- UBR2 (ubiquitin protein ligase E3 component n-recognin 2)
- UPF1 (UPF1 RNA helicase and ATPase)
- UPF2 (UPF2 regulator of nonsense mediated mRNA decay)
- USP15 (ubiquitin specific peptidase 15)
- USP4 (ubiquitin specific peptidase 4)
- WIPF2 (WAS/WASL interacting protein family member 2)
- ZBTB34 (zinc finger and BTB domain containing 34)
- ZNF117 (zinc finger protein 117)
- ZNF486 (zinc finger protein 486)
- ZNF490 (zinc finger protein 490)
- ZNF506 (zinc finger protein 506)
- ZNF595 (zinc finger protein 595)
- ZNF646 (zinc finger protein 646)
- ZNF679 (zinc finger protein 679)
- ZNF708 (zinc finger protein 708)
- ZNF716 (zinc finger protein 716)
- ZNF718 (zinc finger protein 718)
- ZNF722 (zinc finger protein 722)
- ZNF726 (zinc finger protein 726)
- ZNF728 (zinc finger protein 728)
- ZNF732 (zinc finger protein 732)
- ZNF735 (zinc finger protein 735)
- ZNF90 (zinc finger protein 90)
